Transcription factor: TERB1 (telomere repeat binding bouquet formation protein 1)
Species: Homo sapiens
Database: ChEA3 tissue library, retina
Content: genes co-expressed with the factor in samples of this tissue

Co-expressed genes (300):
MTND3P2, HNRNPA3P11, SLC36A3, RP11-15B24.5, AC115115.4, RP11-1109M24.14, MTND2P24, ADAM2, HNRNPA1P73, HSD3B1, RP11-15J23.1, MTND1P11, ACSM3, NBPF6, PTCHD1, SLC15A1, CFAP97D1, NLRP12, CSTL1, MTCO1P9, RP11-548K12.2, CRTAM, OR10H3, MTND5P7, LILRB5,
AKR1B10P2, GEMIN6, OR10G3, MTCYBP3, MTND2P21, AKAP4, CYP3A43, FOXI2, SPATA31G1, CXorf51B, ANP32D, SFT2D3, PYHIN5P, RPS2P45, FAM221B, OR4C7P, OVCH1, FAM227B, GALNTL5, BEND2, RP1-130L23.1, MTCYBP11, GGT3P, TRPV6, DMBT1L1,
KLF17, OR4C5, ADAM18, CCDC63, TRBV7-3, KRTAP21-4P, SPATA31A7, EXD1, GOLGA6A, RP11-30P21.2, MTND3P3, HMGB1P32, MTCO3P5, RP11-726G23.12, OR7E115P, GOLGA2P9, ZNF345, HLA-DRB6, AC015922.5, RPL34P3, RP1-223H12.5, CYP2A6, LRRC37A11P, RAB6C-AS1, G6PC1,
UBE2L5, AC004381.8, SSX2B, DDX3P3, TNFSF14, DEFB129, GFRAL, ACSM5, DNM1P34, SSX1, OR52A1, TCAM1P, UGT1A7, TLX1, OR5I1, ANTXRL, CTD-2132H18.5, AC110926.4, HRH4, OR4K8P, RAET1E, TRIM72, TRPC6P1, POLR1G, GAGE1,
GOLGA6L1, MTND3P25, RP11-60C6.3, RP11-77H9.1, SRRM1P3, C8orf74, PTPN7, OR4A2P, KRT126P, C8A, MTCO2P9, ITPRID1, KLK4, MTND6P2, OR2M7, HNRNPA3P4, RP11-461G12.2, OR4K3, OR1J1, ZNF479, ADIPOQ, HTR3A, CASP1P2, SCUBE2, SPACA7,
TSGA13, CASP5, GRAP2, IGHVII-44-3, A1CF, AC107081.1, MTCO2P17, MTND6P10, OR1L8, LRRC25, UGT3A1, RP11-797H7.1, CAGE1, AXDND1, RP11-1016B18.1, SPATA31C1, MTCO3P42, F9, MTND5P19, IGHVII-20-3, RP11-177B4.1, MTND4P26, MS4A1, TBC1D21, OR52W1,
CCR5, LINC03042, OTOG, C11orf40, GRID1, FTLP6, MTND4P30, RP11-526D8.7, RP11-294C11.8, NCF1, ZNF440, BP-2189O9.2, AC079325.6, RP11-760D2.13, SLC2A9, MTND2P22, RP11-403F21.4, USP29, UBTFL11, SPIN2A, AC010967.1, RP11-16E18.1, TPRG1, ERP27, PBOV1,
TRIM51FP, KIR2DS2, FPR2, GLULP3, AC019109.1, SPIB, RP11-226P1.1, LRRC69, TRBV14, SLC5A12, IPCEF1, SLC7A9, APOC4-APOC2, HSPA8P13, CD200R1L, SERPINB4, ICOS, NPIPB11, GOLGA8IP, ASGR2, SPZ1, FAM110D, LDLRAD1, AC140725.7, FAM9B,
MTATP6P13, RP11-189G24.2, RP1-190J20.2, HNRNPA3P2, CTD-2613O8.1, RP11-81A1.8, RP11-463C8.5, MAGEA11, RP11-88L20.1, LPAR5, MTND2P15, KRTAP6-3, PIK3R6, ALG1L2, RP11-353N4.5, DPEP2, OR10Q2P, FCRL4, PRPF19P1, AC007204.3, RP11-536C10.13, NR1H4, MTCO2P18, FAM27D1, CRIPTO3,
RP11-344N17.15, MTND4P27, BPIFA3, RP11-304C12.4, XXBAC-BPG637J10.3, ABCC6P2, SNX29P2, GOLGA6D, SLC5A1, STOML1, RP11-570L14.1, KYNUP3, RP11-119H12.3, RP11-548K12.1, LDHBP1, CFHR5, FNDC7, AC093166.3, MYBPC2, MTCO2P1, OR6C64P, CYP2A13, MS4A8, RP11-654F3.1, RP4-673D20.3,
GTF2IP7, MTCO1P48, AC016629.7, ALLC, MTND3P7, SOST, CD1B, RP11-114G11.3, RP11-467J12.4, RP11-169K17.2, RGSL1, PATE3, CTD-3051L14.14, CIBAR1P2, AC004019.10, RP11-163O19.16, MTND4P10, CIROZ, MIXL1, RP11-69H7.2, RP11-401E5.2, CH17-132F21.4, CYP2C18, COX6CP15, VIL1,
TSBP1, ARGFX, DMC1, LA16C-60G3.7, AC131263.1, AC098614.3, OR2B11, OR11H13P, RP11-666A1.7, BTBD7P1, MTND4P33, AC113618.2, ACSM4, RP4-710L4.2, POTEB3, OR52P2P, FAM182B, TMPRSS15, XIRP2, RP11-266L9.1, RP11-696N14.3, MUC2, SEMG2, LPO, IL2RB
